Gene set: abnormality of the subungual region
Species: Homo sapiens
Database: Harmonizome dataset HPO Gene-Disease Associations
Description: A lesion located beneath a fingernail or toenail. (Human Phenotype Ontology, HP_0009723)
Link: http://compbio.charite.de/hpoweb/showterm?id=HP:0009723
Set type: phenotype
Association: gene-phenotype associations by mapping disease genes to disease phenotypes
Measurement: association by data aggregation

Genes (7):
- MBTPS2 (membrane bound transcription factor peptidase, site 2)
- CARD14 (caspase recruitment domain family member 14)
- TSC1 (TSC complex subunit 1)
- TSC2 (TSC complex subunit 2)
- ATP2A2 (ATPase sarcoplasmic/endoplasmic reticulum Ca2+ transporting 2)
- KRT17 (keratin 17)
- TRPV3 (transient receptor potential cation channel subfamily V member 3)
